Organism: Mus musculus
Source: Gene Ontology annotations
Aspect: biological process
Evidence codes: IEA electronic annotation; ISO sequence orthology

Genes annotated directly (2):
- Abca2 (ATP-binding cassette, sub-family A member 2): acts upstream of, ISO
- Pcsk9 (proprotein convertase subtilisin/kexin type 9): involved in, IEA; ISO

GO term: negative regulation of receptor-mediated endocytosis involved in cholesterol transport
Any process that stops, prevents or reduces the frequency, rate or extent of receptor-mediated endocytosis involved in cholesterol transport.
Identifier: GO:1905601
Synonyms: down regulation of receptor-mediated endocytosis involved in cholesterol transport; down-regulation of receptor-mediated endocytosis involved in cholesterol transport; downregulation of receptor-mediated endocytosis involved in cholesterol transport
Parent terms: is a negative regulation of intracellular cholesterol transport; is a negative regulation of receptor-mediated endocytosis
Regulates: negatively regulates receptor-mediated endocytosis involved in cholesterol transport
